# negative regulation of translational elongation

Organism: Pseudomonas aeruginosa PAO1
Source: Gene Ontology annotations
Aspect: biological process
Evidence codes: IBA biological aspect of ancestor; IEA electronic annotation

Any process that stops, prevents, or reduces the frequency, rate or extent of translational elongation.

Genes annotated directly (2):
- PA4595 (ABC transporter ATP-binding protein): involved in, IEA; IBA
- PA4463 (hypothetical protein): involved in, IBA

Identifier: GO:0045900
Synonyms: down regulation of translational elongation; down-regulation of translational elongation; downregulation of translational elongation
Parent terms: is a regulation of translational elongation; is a negative regulation of translation
Regulates: negatively regulates translational elongation
